Organism: Homo sapiens
Source: Harmonizome dataset HPO Gene-Disease Associations
Set type: phenotype
Association: gene-phenotype associations by mapping disease genes to disease phenotypes
Measurement: association by data aggregation

Genes (23):
MEF2C NALCN FMR1 SLC25A12 ADSL ACOX1 GFM1 SLC6A8 DEAF1 SLC25A1 KCNT1 ARFGEF2 MED12 CDKL5 FOXG1 SHANK3 MECP2 CLP1 ST3GAL3 NEXMIF CNTNAP2 NLGN4X TWNK

Gene list: impaired social interactions
Difficulty in social interactions related to an impairment of characteristics such as eye contact, smiling, appropriate facial expressions, and body postures and characterized by difficulty in forming peer relationships and forming friendships. (Human Phenotype Ontology, HP_0000735)
Link: http://compbio.charite.de/hpoweb/showterm?id=HP:0000735
